# embryonic cleavage

Organism: Xenopus laevis
Source: Gene Ontology annotations
Aspect: biological process
Evidence codes: ISS sequence or structural similarity

The first few specialized divisions of an activated animal egg.

Genes annotated directly (2):
- cul3.L (cullin 3 L homeolog): acts upstream of or within, ISS
- cul3.S (cullin 3 S homeolog): acts upstream of or within, ISS

Identifier: GO:0040016
Parent terms: is a cell division; part of embryo development
